small RNA 2'-O-ribose methyltransferase activity
Sus scrofa, Gene Ontology annotations

Catalysis of the transfer of a methyl group from S-adenosyl-L-methionine to the oxygen atom of a nucleoside residue in a small RNA molecule. Reaction: S-adenosyl-L-methionine + small RNA = S-adenosyl-L-homocysteine + small RNA containing a 3'-terminal 2'-O-methylnucleotide.

Identifier: GO:0090486
Synonyms: small RNA 2'-O-methyltransferase; small RNA 2'-O-methyltransferase activity
Parent terms: is a RNA 2'-O-methyltransferase activity
Aspect: molecular function
Evidence codes: IEA electronic annotation

Genes annotated directly (2):
- BCDIN3D (BCDIN3 domain containing RNA methyltransferase): enables, IEA
- HENMT1 (HEN methyltransferase 1): enables, IEA
